Organism: Rattus norvegicus
Source: Gene Ontology annotations
Aspect: molecular function
Evidence codes: IBA biological aspect of ancestor; IPI physical interaction; ISO sequence orthology; ISS sequence or structural similarity

Genes annotated directly (8):
- Cd200 (Cd200 molecule): enables, IPI with Cd200r1 (occurs in thymocyte; occurs in cell surface) PMID:10981966
- Cd200r1 (CD200 receptor 1): enables, IPI with UniProtKB:P04218 (occurs in peritoneal macrophage; occurs in cell surface) PMID:10981966
- Cd47 (Cd47 molecule): enables, IPI with Sirpa (occurs in macrophage; occurs in thymocyte) PMID:16055727
- Gldn (gliomedin): enables, ISO
- Izumo1 (izumo sperm-oocyte fusion 1): enables, ISS; IBA; ISO
- Nfasc (neurofascin): enables, ISO
- Nrcam (neuronal cell adhesion molecule): enables, ISO
- Sirpa (signal-regulatory protein alpha): enables, IPI with Cd47 (occurs in macrophage; occurs in thymocyte) PMID:16055727

GO term: protein binding involved in heterotypic cell-cell adhesion
Binding to a protein or protein complex contributing to the adhesion of two different types of cells.
Identifier: GO:0086080
Parent terms: is a cell-cell adhesion mediator activity
